Disease: polyposis syndrome, hereditary mixed, 1
Species: Homo sapiens
Database: GenCC gene-disease validity submissions
Identifier: MONDO:0042486

Genes (1):
- GREM1 (gremlin 1, DAN family BMP antagonist): strong (autosomal dominant, Labcorp Genetics (formerly Invitae)) PMID:22561515 PMID:25131200
